microRNA family: miR-496.2 (seed GUAUUAC)
Species: Homo sapiens
Database: TargetScanHuman 8.0
Description: Members: hsa-miR-496.2 AGUAUUACAUGGCCAAUCUC
Method: default predictions from seed matches in 3' UTRs; a lower score predicts stronger repression

Cumulative weighted context++ score -0.4 or lower (5):
- RPS15A (ribosomal protein S15a)
- VAMP7 (vesicle associated membrane protein 7)
- PPIL1 (peptidylprolyl isomerase like 1)
- FLJ20373
- DNAJB6 (DnaJ heat shock protein family (Hsp40) member B6)

Score from -0.4 to -0.2 (23):
- AMFR (autocrine motility factor receptor)
- AP1AR (adaptor related protein complex 1 associated regulatory protein)
- CBX5 (chromobox 5)
- CCN1 (cellular communication network factor 1)
- EIF3J (eukaryotic translation initiation factor 3 subunit J)
- EPB41L2 (erythrocyte membrane protein band 4.1 like 2)
- FMC1-LUC7L2 (FMC1-LUC7L2 readthrough)
- GLCCI1 (glucocorticoid induced 1)
- GPR180 (G protein-coupled receptor 180)
- GPSM2 (G protein signaling modulator 2)
- HIVEP2 (HIVEP zinc finger 2)
- IQUB (IQ motif and ubiquitin domain containing)
- ITSN1 (intersectin 1)
- KCTD21 (potassium channel tetramerization domain containing 21)
- LMO3 (LIM domain only 3)
- LUC7L2 (LUC7 like 2, pre-mRNA splicing factor)
- METAP2 (methionyl aminopeptidase 2)
- MYOD1 (myogenic differentiation 1)
- PFKFB3 (6-phosphofructo-2-kinase/fructose-2,6-biphosphatase 3)
- PTPN12 (protein tyrosine phosphatase non-receptor type 12)
- SEMA3E (semaphorin 3E)
- TAFA2 (TAFA chemokine like family member 2)
- ZNF24 (zinc finger protein 24)

Score weaker than -0.2, or not scored (155):
ANKH ANKRD9 APOOL ATG14 ATP2B2 ATP5MF-PTCD1 ATRN ATRX BACH1 BHLHE41 BORCS7 BTAF1 CASKIN2 CCDC85C CCSER1 CDH6 CDYL2 CENPU CEP57 CNTNAP2 CNTNAP5 COL13A1 COPS7B CSRNP3 CUL4B
CYRIA DAAM2 DCBLD2 DHX30 DNAJC18 DONSON DPP10 EDEM1 EHD3 EPB41L1 ERMN ESR1 FAF2 FOSL2 FSTL4 GAB1 GABRB2 GBX2 GDF6 GFRA1 GJC1 GPATCH2L GPR26 GPR65 GRID1
GRIK2 GXYLT2 HIP1 HMGCS1 HOOK3 HSPA4L IKZF2 ISL2 ITGB3BP KIF24 KLF6 KMT5B LARP1 LARP4 LLPH LRP1B LRRTM3 LYN MFAP3 MGAT2 MIDEAS MIER1 MON2 MPZL1 MSANTD3
MSANTD4 NAA15 NAA20 NAALADL2 NACC2 NOL7 NUDCD2 OIP5 OSBPL10 PAXBP1 PCGF5 PCSK1 PDE4D PDE7B PER1 PLEKHA3 PREX1 PRICKLE2 PTCD1 PYGO1 RABL3 RAD51D RALGAPB RAP2B RBM7
REPS2 RERE RGS4 RLIM RND2 RNF11 RPS6KA3 SAMD4A SCUBE2 SEC14L1 SEC23B SEPHS1 SFXN5 SH3D19 SLC24A2 SLC25A26 SLC25A53 SMAP1 SMG1 SNX24 SOX18 SREK1 SRSF1 ST13 ST6GALNAC5
STRN3 SUB1 SYT11 TAGLN2 TAL2 TBX15 TENM1 TFAP2B TFCP2 TMCC1 TMEM158 TMEM200B TTC14 U2SURP UBE2B UBXN7 ULK2 USP15 VPS29 WASF3 WBP11 WBP4 WDFY1 WWC2 XPO4
ZBTB10 ZNF207 ZNF280C ZNF423 ZNF592
